MBD-R2
Drosophila melanogaster, TransmiR v3, ChIP-seq

Level 1: binding at a predicted promoter (82):
dme-mir-4957, dme-mir-193, dme-let-7, dme-mir-9b, dme-mir-2500, dme-mir-991, dme-mir-980, dme-mir-3641, dme-mir-3643, dme-mir-313, dme-mir-4965, dme-mir-125, dme-mir-3642, dme-mir-967, dme-mir-2498, dme-mir-4971, dme-mir-4942, dme-mir-998, dme-mir-4953, dme-mir-11, dme-mir-994, dme-mir-303, dme-mir-100, dme-mir-1013, dme-mir-2494,
dme-mir-992, dme-mir-966, dme-mir-281-1, dme-mir-4911, dme-mir-312, dme-mir-9380, dme-mir-10404, dme-mir-4940, dme-mir-999, dme-mir-4961, dme-mir-9383, dme-mir-4951, dme-mir-1012, dme-mir-982, dme-mir-1006, dme-mir-308, dme-mir-4967, dme-mir-375, dme-mir-318, dme-mir-79, dme-mir-2283, dme-mir-4948, dme-mir-4954, dme-mir-4960, dme-mir-283,
dme-mir-306, dme-mir-12, dme-mir-3645, dme-mir-11182, dme-mir-995, dme-mir-2b-1, dme-mir-2495, dme-mir-4952, dme-mir-2493, dme-mir-310, dme-mir-304, dme-mir-1015, dme-mir-1016, dme-mir-9374, dme-mir-92a, dme-mir-4919, dme-mir-281-2, dme-mir-311, dme-mir-9375, dme-mir-4969, dme-mir-4968, dme-mir-9370, dme-mir-4912, dme-mir-1003, dme-mir-9c,
dme-mir-92b, dme-mir-970, dme-mir-7, dme-mir-4964, dme-mir-965, dme-mir-9382, dme-mir-3644
